Transcription factor: ZNF521 (zinc finger protein 521)
Species: Homo sapiens
Database: ChEA3 tissue library, breast
Content: genes co-expressed with the factor in samples of this tissue

Co-expressed genes (300):
PDZRN3 SMARCA2 ETV6 PRELP FXYD6 MAML2 ITGA9 NFIX TCF7L2 PRRX1 PLEKHG1 ARHGEF6 PPP1R12B A2M C1S NFIB CYYR1 PCDH18 CREB3L2 RGL1 TCF4 SPARCL1 KCTD12 MBNL2 ARHGAP31
DCN EPB41L2 SERPING1 ZBTB20 IGSF10 OSBPL1A SSPN CPXM2 VANGL2 LAMA2 ATF7 C1R COL14A1 SOX10 ITPKB CYP7B1 LRP6 CD302 ROPN1 VIT LPP HIVEP1 NOL4L ITPR2 ZFHX4
MFAP4 SKI NID1 MPDZ MEF2C UTRN LDB2 VCAM1 ISLR TULP4 PMP22 GPRC5B RP11-138C24.2 SH3PXD2B MXRA5 APBA1 ARHGEF11 SERPINF1 DCHS1 SPTBN1 TGFBR3 HDAC4 NCOA1 WWTR1 ISM1
KDR CD34 ANK2 IGF1 CTSO ECM2 FRY KMT2E CACHD1 ACTA2 SELENON SLIT3 FILIP1L PODN BICRAL TM4SF18 AQP1 BOC ECRG4 TIMP2 ANGPTL2 C1orf198 MEF2A MFGE8 ARID1B
LMOD1 KIAA1217 ZNF462 JAM2 PLSCR4 DDR2 PTPRB GAS7 OGN ZNF532 ADAMTS5 DMD CTSK FMO2 LAMA4 NDRG2 SETBP1 GATAD2B LHFPL6 PDGFRB AKAP13 OLFML1 SYNE1 CXCL12 CCDC80
NFAT5 ADGRA2 OMD CHL1 MRAS THBS2 HLF ARHGEF40 DLX5 ANGPTL1 CD93 PLPP3 RERE PTGIS CRTC3 C1RL OSR1 EBF1 DPYSL3 PDGFRA SFT2D2 MMP2 PDGFD ROPN1B TEK
RGMA SYNM ADGRL4 ZEB2 ITGA1 MARF1 BCL11A SELENOP JCAD SYNPO2 FOXO3 CCNI H6PD SASH1 DAAM2 ZFP36L1 LIFR KALRN IGFBP7 FBXO32 DDX17 OLFML2B SESTD1 RHOJ EFEMP2
RUNX1T1 GAB1 KIAA1549L NDUFA5P2 MED12 ARHGAP21 DENND2B SFMBT2 LUM CYBRD1 MYLK SWAP70 MACF1 EGR2 GIMAP6 GPR34 RUNX1 TNN FBLN5 ANTXR1 IRF2BP2 DIPK2B GXYLT2 CSF1R KLF9
KANSL1 PUM1 PHF21A RBM33 PNMA8B GEM GIMAP8 PARVA CBX7 TCF7L1 AC069063.1 KLF12 GLIPR2 TET1 SFRP2 TBX15 GSN LYST TBC1D4 ZNF608 FOXJ2 PECAM1 SNRK EDN3 TCN2
PCOLCE EP300 ZNF512 ATF7IP IRAG1 FZD1 CLEC14A FLT1 AKT3 ASH1L SMOC2 SCAF4 CDH5 WASF2 FNDC1 SFRP4 MOXD1 H1-1 TCEAL2 MYH11 ARHGEF9 KIT LRP1 NFIA FKBP7
MTRNR2L6 TSPAN11 CRYAB FAM13C LGR5 PDGFRL DMRT3 FAM13A BHLHE41 GARRE1 COL6A6 TIMP3 ADAM33 ANKRD17 DLGAP1 RARB PLPP1 RP5-1052I5.2 DEPP1 UBN2 KLF11 F8 REM1 ECSCR COL6A1
TTLL4 DPT LRRN1 RASL12 SMAD4 PRIMA1 VGLL4 ARHGEF7 EZH1 ABI2 COL1A2 CACNA1C DPYSL2 RECK NTRK2 PTAR1 ZCCHC24 COL15A1 PLAGL1 SLCO2B1 PTPRM SAMD4B ARID5B EIF4EBP2 PLN
